# Sulfation Biotransformation Reaction

Organism: Homo sapiens
Source: miEAA, miRPathDB WikiPathways mature

microRNAs (1):
hsa-miR-206
